# RP11-361F15.2

Organism: Homo sapiens
Source: miEAA, NPInter mature

microRNAs (41):
- hsa-miR-106a-3p
- hsa-miR-106b-3p
- hsa-miR-130a-3p
- hsa-miR-130b-3p
- hsa-miR-142-3p
- hsa-miR-144-3p
- hsa-miR-152-3p
- hsa-miR-181b-3p
- hsa-miR-186-3p
- hsa-miR-18b-5p
- hsa-miR-19b-1-5p
- hsa-miR-20b-3p
- hsa-miR-216a-3p
- hsa-miR-27b-3p
- hsa-miR-299-3p
- hsa-miR-301a-3p
- hsa-miR-301b-3p
- hsa-miR-302a-3p
- hsa-miR-302b-3p
- hsa-miR-302d-3p
- hsa-miR-302e
- hsa-miR-3666
- hsa-miR-3681-3p
- hsa-miR-370-3p
- hsa-miR-372-3p
- hsa-miR-373-3p
- hsa-miR-377-3p
- hsa-miR-379-3p
- hsa-miR-4262
- hsa-miR-4295
- hsa-miR-433-3p
- hsa-miR-454-3p
- hsa-miR-519d-3p
- hsa-miR-520a-5p
- hsa-miR-520b-3p
- hsa-miR-520c-3p
- hsa-miR-520d-5p
- hsa-miR-520e-3p
- hsa-miR-526b-3p
- hsa-miR-5590-3p
- hsa-miR-93-3p
